Organism: Homo sapiens
Source: HGNC gene groups

By channel type (222):
ANO1 ANO10 ANO2 ANO3 ANO4 ANO5 ANO6 ANO7 ANO8 ANO9 AQP1 AQP10 AQP11 AQP12A AQP12B AQP2 AQP3 AQP4 AQP5 AQP6 AQP7 AQP8 AQP9 ASIC1 ASIC2
ASIC3 ASIC4 ASIC5 BEST1 BEST2 BEST3 BEST4 CACNA1A CACNA1B CACNA1C CACNA1D CACNA1E CACNA1F CACNA1G CACNA1H CACNA1I CACNA1S CACNA2D1 CACNA2D2 CACNA2D3 CACNA2D4 CACNB1 CACNB2 CACNB3 CACNB4
CACNG1 CACNG2 CACNG3 CACNG4 CACNG5 CACNG6 CACNG7 CACNG8 CALHM1 CALHM2 CALHM3 CALHM4 CALHM5 CALHM6 CATSPER1 CATSPER2 CATSPER3 CATSPER4 CFTR CLCN1 CLCN2 CLCN3 CLCN4 CLCN5 CLCN6
CLCN7 CLCNKA CLCNKB GJA1 GJA10 GJA3 GJA4 GJA5 GJA6P GJA8 GJA9 GJB1 GJB2 GJB3 GJB4 GJB5 GJB6 GJB7 GJC1 GJC2 GJC3 GJD2 GJD3 GJD4 GJE1
ITPR1 ITPR2 ITPR3 KCNA1 KCNA10 KCNA2 KCNA3 KCNA4 KCNA5 KCNA6 KCNA7 KCNB1 KCNB2 KCNC1 KCNC2 KCNC3 KCNC4 KCND1 KCND2 KCND3 KCNF1 KCNG1 KCNG2 KCNG3 KCNG4
KCNH1 KCNH2 KCNH3 KCNH4 KCNH5 KCNH6 KCNH7 KCNH8 KCNJ1 KCNJ10 KCNJ11 KCNJ12 KCNJ13 KCNJ14 KCNJ15 KCNJ16 KCNJ18 KCNJ2 KCNJ3 KCNJ4 KCNJ5 KCNJ6 KCNJ8 KCNJ9 KCNK1
KCNK10 KCNK12 KCNK13 KCNK15 KCNK16 KCNK17 KCNK18 KCNK2 KCNK3 KCNK4 KCNK5 KCNK6 KCNK7 KCNK9 KCNMA1 KCNN1 KCNN2 KCNN3 KCNN4 KCNQ1 KCNQ2 KCNQ3 KCNQ4 KCNQ5 KCNS1
KCNS2 KCNS3 KCNT1 KCNT2 KCNU1 KCNV1 KCNV2 LRRC8A LRRC8B LRRC8C LRRC8D LRRC8E MIP NALCN ORAI1 ORAI2 ORAI3 PANX1 PANX2 PANX3 PIEZO1 PIEZO2 RYR1 RYR2 RYR3
SCN10A SCN11A SCN1A SCN1B SCN2A SCN2B SCN3A SCN3B SCN4A SCN4B SCN5A SCN8A SCN9A SCNN1A SCNN1B SCNN1D SCNN1G TPCN1 TPCN2 VDAC1 VDAC2 VDAC3

By gating mechanism (252):
ASIC1, ASIC2, ASIC3, ASIC4, ASIC5, CACNA1A, CACNA1B, CACNA1C, CACNA1D, CACNA1E, CACNA1F, CACNA1G, CACNA1H, CACNA1I, CACNA1S, CACNA2D1, CACNA2D2, CACNA2D3, CACNA2D4, CACNB1, CACNB2, CACNB3, CACNB4, CACNG1, CACNG2,
CACNG3, CACNG4, CACNG5, CACNG6, CACNG7, CACNG8, CATSPER1, CATSPER2, CATSPER3, CATSPER4, CHRNA1, CHRNA10, CHRNA2, CHRNA3, CHRNA4, CHRNA5, CHRNA6, CHRNA7, CHRNA9, CHRNB1, CHRNB2, CHRNB3, CHRNB4, CHRND, CHRNE,
CHRNG, CNGA1, CNGA2, CNGA3, CNGA4, CNGB1, CNGB3, GABRA1, GABRA2, GABRA3, GABRA4, GABRA5, GABRA6, GABRB1, GABRB2, GABRB3, GABRD, GABRE, GABRG1, GABRG2, GABRG3, GABRP, GABRQ, GABRR1, GABRR2,
GABRR3, GLRA1, GLRA2, GLRA3, GLRA4, GLRB, GRIA1, GRIA2, GRIA3, GRIA4, GRID1, GRID2, GRIK1, GRIK2, GRIK3, GRIK4, GRIK5, GRIN1, GRIN2A, GRIN2B, GRIN2C, GRIN2D, GRIN3A, GRIN3B, HCN1,
HCN2, HCN3, HCN4, HTR3A, HTR3B, HTR3C, HTR3D, HTR3E, HVCN1, ITPR1, ITPR2, ITPR3, KCNA1, KCNA10, KCNA2, KCNA3, KCNA4, KCNA5, KCNA6, KCNA7, KCNB1, KCNB2, KCNC1, KCNC2, KCNC3,
KCNC4, KCND1, KCND2, KCND3, KCNF1, KCNG1, KCNG2, KCNG3, KCNG4, KCNH1, KCNH2, KCNH3, KCNH4, KCNH5, KCNH6, KCNH7, KCNH8, KCNJ1, KCNJ10, KCNJ11, KCNJ12, KCNJ13, KCNJ14, KCNJ15, KCNJ16,
KCNJ18, KCNJ2, KCNJ3, KCNJ4, KCNJ5, KCNJ6, KCNJ8, KCNJ9, KCNK1, KCNK10, KCNK12, KCNK13, KCNK15, KCNK16, KCNK17, KCNK18, KCNK2, KCNK3, KCNK4, KCNK5, KCNK6, KCNK7, KCNK9, KCNMA1, KCNN1,
KCNN2, KCNN3, KCNN4, KCNQ1, KCNQ2, KCNQ3, KCNQ4, KCNQ5, KCNS1, KCNS2, KCNS3, KCNU1, KCNV1, KCNV2, LRRC8A, LRRC8B, LRRC8C, LRRC8D, LRRC8E, MCOLN1, MCOLN2, MCOLN3, P2RX1, P2RX2, P2RX3,
P2RX4, P2RX5, P2RX6, P2RX7, PKD2, PKD2L1, PKD2L2, RYR1, RYR2, RYR3, SCN10A, SCN11A, SCN1A, SCN1B, SCN2A, SCN2B, SCN3A, SCN3B, SCN4A, SCN4B, SCN5A, SCN8A, SCN9A, SCNN1A, SCNN1B,
SCNN1D, SCNN1G, TPCN1, TPCN2, TRPA1, TRPC1, TRPC2, TRPC3, TRPC4, TRPC5, TRPC6, TRPC7, TRPM1, TRPM2, TRPM3, TRPM4, TRPM5, TRPM6, TRPM7, TRPM8, TRPV1, TRPV2, TRPV3, TRPV4, TRPV5,
TRPV6, ZACN

Gene group: Ion channels
Ion channels are pore-forming membrane proteins whose functions include establishing a resting membrane potential, shaping action potentials and other electrical signals by gating the flow of ions across the cell membrane, controlling the flow of ions across secretory and epithelial cells, and regulating cell volume. Ion channels are present in the membranes of all cells. Ion channels are considered to be one of the two traditional classes of ionophoric proteins, with the other class known as ion transporters (including the sodium-potassium pump, sodium-calcium exchanger, and sodium-glucose transport proteins, amongst others).   Study of ion channels ( channelomics ) often includes biophysics, electrophysiology and pharmacology, utilizing techniques including voltage clamp, patch clamp, immunohistochemistry, and RT-PCR.
Identifier: HGNC group 177
Child terms with annotated genes: Ion channels by channel type (222); Ion channels by gating mechanism (252)
